MTUS1
Homo sapiens, miEAA, NPInter mature

microRNAs (149):
- hsa-miR-452-3p
- hsa-miR-3153
- hsa-miR-3121-3p
- hsa-miR-10a-3p
- hsa-miR-659-3p
- hsa-miR-3139
- hsa-miR-135a-5p
- hsa-miR-425-3p
- hsa-miR-516a-3p
- hsa-miR-212-5p
- hsa-miR-5195-3p
- hsa-miR-513a-3p
- hsa-miR-514b-3p
- hsa-miR-616-3p
- hsa-miR-3123
- hsa-miR-3189-3p
- hsa-miR-137-3p
- hsa-miR-499a-3p
- hsa-miR-338-3p
- hsa-miR-488-3p
- hsa-miR-520d-3p
- hsa-miR-3140-3p
- hsa-miR-1193
- hsa-miR-202-3p
- hsa-miR-580-3p
- hsa-miR-429
- hsa-miR-1278
- hsa-miR-302b-3p
- hsa-miR-373-3p
- hsa-miR-3133
- hsa-miR-1251-5p
- hsa-miR-577
- hsa-miR-383-5p
- hsa-miR-4252
- hsa-miR-518c-3p
- hsa-miR-548m
- hsa-miR-3149
- hsa-miR-2116-3p
- hsa-miR-299-3p
- hsa-miR-4770
- hsa-miR-19b-1-5p
- hsa-miR-302a-3p
- hsa-miR-142-3p
- hsa-miR-132-3p
- hsa-miR-2117
- hsa-miR-760
- hsa-miR-548u
- hsa-miR-4310
- hsa-miR-6088
- hsa-miR-498-5p
- hsa-miR-496
- hsa-miR-9-3p
- hsa-miR-4307
- hsa-miR-22-3p
- hsa-miR-93-3p
- hsa-miR-486-3p
- hsa-miR-634
- hsa-miR-485-3p
- hsa-miR-143-3p
- hsa-miR-516b-3p
- hsa-miR-4500
- hsa-miR-154-3p
- hsa-miR-3159
- hsa-miR-556-3p
- hsa-miR-3185
- hsa-miR-26a-2-3p
- hsa-miR-502-3p
- hsa-miR-203a-3p
- hsa-miR-548n
- hsa-miR-890
- hsa-miR-520b-3p
- hsa-miR-490-3p
- hsa-miR-520e-3p
- hsa-miR-135b-3p
- hsa-miR-30b-3p
- hsa-miR-217-5p
- hsa-miR-302e
- hsa-miR-1283
- hsa-miR-149-3p
- hsa-miR-655-3p
- hsa-miR-107
- hsa-miR-183-3p
- hsa-miR-641
- hsa-miR-526b-3p
- hsa-miR-551b-3p
- hsa-miR-761
- hsa-miR-514a-3p
- hsa-miR-4277
- hsa-miR-98-5p
- hsa-miR-2113
- hsa-miR-5688
- hsa-miR-155-3p
- hsa-miR-325
- hsa-miR-361-3p
- hsa-miR-330-3p
- hsa-miR-34b-3p
- hsa-miR-4270
- hsa-miR-1236-3p
- hsa-miR-302d-3p
- hsa-miR-4254
- hsa-miR-570-3p
- hsa-miR-520f-3p
- hsa-miR-767-3p
- hsa-miR-10b-3p
- hsa-miR-520c-3p
- hsa-miR-4458
- hsa-miR-200c-3p
- hsa-miR-4273
- hsa-miR-214-3p
- hsa-miR-200b-3p
- hsa-miR-493-3p
- hsa-miR-3135a
- hsa-miR-409-3p
- hsa-miR-195-3p
- hsa-miR-186-3p
- hsa-miR-141-3p
- hsa-miR-493-5p
- hsa-miR-3175
- hsa-miR-432-3p
- hsa-miR-126-3p
- hsa-miR-103a-2-5p
- hsa-miR-494-3p
- hsa-miR-3162-5p
- hsa-miR-145-3p
- hsa-miR-888-3p
- hsa-miR-1297
- hsa-miR-144-3p
- hsa-miR-1321
- hsa-miR-875-3p
- hsa-miR-629-3p
- hsa-miR-449b-3p
- hsa-miR-205-5p
- hsa-miR-495-3p
- hsa-miR-19a-3p
- hsa-miR-34c-3p
- hsa-miR-1323
- hsa-miR-372-3p
- hsa-miR-571
- hsa-miR-765
- hsa-miR-29b-2-5p
- hsa-miR-489-3p
- hsa-miR-520a-3p
- hsa-miR-29b-1-5p
- hsa-miR-181a-2-3p
- hsa-miR-4266
- hsa-miR-302c-3p
- hsa-miR-3146
- hsa-miR-500a-3p
- hsa-miR-26b-3p
